hypotrichosis 6
Homo sapiens, Rat Genome Database disease ontology annotations

A hypotrichosis that has material basis in a autosomal recessive mutation of the DSG4 gene on chromosome 18q12.1.

Identifier: DOID:0110703
Synonyms: DSG4-RELATED CONDITION; HTL; HYPT6; LAH; LAH1; localized hypotrichosis, autosomal recessive
Parent terms: is a autosomal recessive disease; is a hypotrichosis
Evidence codes: EXP inferred from experiment; IAGP association of genotype and phenotype; ISS sequence or structural similarity

Genes annotated directly (1):
- DSG4 (desmoglein 4): EXP from CTD; IAGP from OMIM; ISS from MouseDO
